# Human astrovirus 2 putative RNA-dependent RNA polymerase

Organism: Homo sapiens
Source: Enrichr library Virus-Host PPI P-HIPSTer 2020
Set type: human proteins that interact, or are predicted to interact, with a virus or viral protein
Resource: http://phipster.org/

Genes (11):
GRB2, HSPA4, SFN, SUMO2, TP53, YWHAB, YWHAE, YWHAG, YWHAH, YWHAQ, YWHAZ
